Dorsal_fin
Homo sapiens, Enrichr library Jensen TISSUES

Set type: genes or proteins expressed in a tissue or cell type
Resource: http://tissues.jensenlab.org/

Genes (9):
- P2RX4 (purinergic receptor P2X 4)
- CDC42EP3 (CDC42 effector protein 3)
- SP5 (Sp5 transcription factor)
- RPL9 (ribosomal protein L9)
- RPS20 (ribosomal protein S20)
- ZFAND6 (zinc finger AN1-type containing 6)
- MT-CO1 (mitochondrially encoded cytochrome c oxidase I)
- MT-CYB (mitochondrially encoded cytochrome b)
- TMC4 (transmembrane channel like 4)
